GO term: tRNA splicing, via endonucleolytic cleavage and ligation
Species: Schizosaccharomyces pombe
Database: Gene Ontology annotations
Description: Splicing of tRNA substrates via recognition of the folded RNA structure that brings the 5' and 3' splice sites into proximity and cleavage of the RNA at both the 3' and 5' splice sites by an endonucleolytic mechanism, followed by ligation of the exons.
Identifier: GO:0006388
Parent terms: is a RNA splicing, via endonucleolytic cleavage and ligation; is a tRNA processing
Child terms with annotated genes: tRNA-type intron splice site recognition and cleavage (4)
Aspect: biological process
Evidence codes: IBA biological aspect of ancestor; IEA electronic annotation

Genes annotated directly (6):
- sen15 (tRNA-splicing endonuclease subunit Sen15): involved in, IEA
- sen2 (tRNA-splicing endonuclease catalytic subunit Sen2): involved in, IEA
- sen34 (tRNA-splicing endonuclease catalytic subunit Sen34): involved in, IEA
- SPOM_SPAC22H10.05C (cleavage and polyadenylation specificity factor complex subunit): involved in, IBA
- tpt1 (tRNA 2'-phosphotransferase Tpt1): involved in, IBA; IEA
- trl1 (tRNA ligase Trl1): involved in, IEA; IBA

Further genes annotated to more specific terms (1):
- sen54 (tRNA-splicing endonuclease subunit Sen54)
